Rare Diseases GeneRIF Gene Lists
Organism: Homo sapiens
Source: Enrichr
Each entry lists genes associated with a disease.

RECQL4, POLR3A, SMOC1, ANTXR2, LRP2BP (Megarbane Jalkh syndrome)
TGFB1, NOTCH3, PLTP, SMAD4, TGFA, TNF, HES1, MIB2 (Menetrier disease)
TGFB1, BCKDHB, BCKDHA, C5, PCCB, PCCA, MMUT, MMACHC (Propionic acidemia)
NOTCH3, RMND5A, AGK, CITED2, PTCH1, MAP7, MNX1, PAX3 (Meningocele)
ACTB, ACTG1, PTPN11, RAF1, FGFR2 (Mental retardation short stature hypertelorism)
RPS6KA3, IL1RAPL1, UBE3A, PACS1, KRAS, BCS1L, HDAC8 (Mental retardation unusual facies)
EDN1, SHC1, MB, ALOX15, PRKCB, PLA2G7, CRHR2, MAPK14 (Mesenteric artery ischemia)
COL2A1, SLCO5A1, ID4, ROR2, SHOX, SULF1, LMBR1, FGFR3 (Mesomelia)
RNU4ATAC, CHEK1, PCNT, MCPH1, ATR, ATRIP (Microcephalic osteodysplastic primordial dwarfism type 1)
PODXL, ORAI1, LAMB2, GPR180, LAMB1 (Microcoria congenital)
CYFIP1, DEL15Q13.3, FMR1, NIPA2, UBE3A, DEL15Q11.2 (Microdeletion 15q11.2)
MFRP, SOX2, NAA10, BCL6, OTX2, BCOR (Microphthalmia syndromic 5)
TENM3, FOXE3, NDUFB11, FZD5, NAA10, BCL6, HCCS, BCOR (Microphthalmia syndromic 7)
GHS, SALL1, EYA1, SIX6, TCOF1, SIX1, OTX2, MYT1 (Microsomia hemifacial radial defects)
UQCRB, UQCRQ, UQCRC2, UQCRFS1, ETFDH, TTC19, BCS1L (Mitochondrial complex III deficiency)
MOCS3, MOCS1, SUOX, MOCS2, GPHN (Molybdenum cofactor deficiency)
KCNJ10, GJB2, GJB6, FOXI1, FGF3, SLC26A4 (Mondini Dysplasia)
CXCL8, KLRK1, IL6, HSF1, MX1, CXCL1, NFKB1 (Monkeypox)
CNTNAP2, KCNA1, KCNQ2, CACNA1A, KCNQ3, KCNA4, ADCY5, MORC2 (Morvan's fibrillary chorea)
DLX1, CREBBP, DLX2, ZEB2, NIN, TCF4 (Mowat-Wilson syndrome)
RET, GDNF, AGTR2, HNF1B, UPK3A, FGFR3, PAX2 (Multicystic renal dysplasia bilateral)
ARMS2, IL10, CFH, TNF, HTRA1, CFB (Multifocal choroiditis)
RAD21, RUNX1, EIF2AK3, PNPLA6, APOB (Mungan syndrome)
CHRNA1, CHRNE, CASP9, CAV1, CASP3, CHRNB1 (Myasthenic syndrome congenital slow-channel)
CD1E, CD1D, CD1C, CD1B, CD1A (Mycobacterium Malmoense)
TLR2, CXCL8, SFTPD, HEXB, MIF, LTA4H, FLOT1, CAMP (Mycobacterium Marinum)
IGF1, SCTR, GAST, IGF1R, MEN1 (Zollinger-Ellison syndrome)
SCML1, RAI2, ACTA1, ITGB6, NHS, BCOR (Nance-Horan syndrome)
VIM, RAC1, HMGB1, RETN, CD46, SERPINA5, CD44, CAMP (Necrotizing fasciitis)
POLR3A, SLC25A24, FBN1, ZMPSTE24, IGF1R (Neonatal progeroid syndrome)
WT1, NPHS2, COL4A5, WDR73, LAMB2, LAMB1 (Nephrotic syndrome ocular anomalies)
OSTM1, NAGA, PNPLA6, NALCN, ACO2, PLA2G6, C19orf12, WDR45 (Neuroaxonal dystrophy infantile)
WFS1, AIRE, ALMS1, AVP, BRAF, RPH3A, AQP2 (Neurogenic diabetes insipidus)
HRH1, RYR1, CYP2D6, CACNA1S, DRD2, ANKK1, HNMT (Neuroleptic malignant syndrome)
NSF, FUS, HSP90AA1, SUMO1, APBA1, SQSTM1, DNM1, PML (Neuronal intranuclear inclusion disease)
SMARCD2, CEBPE, CDK5, GFI1, BPI, CDK5R1, CAMP (Neutrophil-specific granule deficiency)
SMARCB1, SMARCE1, ARID1A, ARID1B, SMARCA2, SMARCA4, ARID2 (Nicolaides Baraitser syndrome)
VCP, ABCB7, ATP7B, ATP7A, ATOX1 (Occipital horn syndrome)
HDAC4, GPR143, MLANA, SLC45A2, PMEL, GPNMB, TYR, GNAI3 (Ocular albinism type 1)
SALL1, SALL4, NOD2, CASK, FREM1, MID1, CCNQ, TLR4 (Ocular coloboma-imperforate anus)
